Organism: Caenorhabditis elegans
Source: WormEnrichr library GO Biological Process GeneRIF
Set type: genes linked to the term through PubMed papers that mention both

Genes (32):
hsp-4 pcm-1 ifg-1 bec-1 fmo-2 unc-51 mek-1 hsf-1 ire-1 seb-3 ced-9 egl-1 mdf-1 abl-1 daf-16 skn-1 sek-1 lgg-1 lsm-1 pha-4 oaz-1 npr-17 hlh-30 egl-27 age-1
ilys-3 tax-6 lsm-3 srh-234 daf-18 lin-35 tald-1

Set: cellular response to starvation (GO:0009267)
